Organism: Mus musculus
Source: miEAA, GO Annotations indirect mature

microRNAs (3):
mmu-miR-503-5p, mmu-miR-325-3p, mmu-miR-664-3p

microRNA set: testosterone biosynthetic process (GO:0061370)
